Relations of Homo sapiens CFAP69 in MSigDB transcription factor motif sets, through Pathway Commons

CFAP69 has its expression controlled by MYB; PAX4; POU3F1; PPARA; RELA.